Organism: Homo sapiens
Source: Probes & Drugs

Targets (7):
- LMNA (lamin A/C): biochemical pActivity 4.95
- ALDH1A1 (aldehyde dehydrogenase 1 family member A1): biochemical pActivity 4.55
- NPSR1 (neuropeptide S receptor 1): biochemical pActivity 5.2
- AMPC: biochemical pActivity 5.95
- MAPT (microtubule associated protein tau): biochemical pActivity 4.55
- ALOX15 (arachidonate 15-lipoxygenase): biochemical pActivity 4.6
- MAPK1 (mitogen-activated protein kinase 1): biochemical pActivity 4.6

Compound: PD231159
